TRIAMCINOLONE ACETONIDE
Homo sapiens, DSigDB

Evidence: approved drug, ChEMBL activity

Targets (1):
- NFE2L2 (NFE2 like bZIP transcription factor 2): Potency 4.1 nM
